ZNF44 (zinc finger protein 44)
Homo sapiens, ChEA3 tissue library, muscle

Content: genes co-expressed with the factor in samples of this tissue

Co-expressed genes (300):
ZNF546 ZNF791 BCLAF3 KANSL1L ZNF844 BAZ2B RP11-1023L17.1 RP11-9J18.1 ZNF264 LRIG2 SHPRH ZNF280D PIAS2 N4BP2L2 SLC25A16 ZNF383 GPATCH2L DPH6 ZBTB37 ZNF808 ZNF814 EPC1 ZNF283 ANKAR ZNF250
SLC60A2 ZNF573 ZC3H6 ZNF674 WDR7 ABCC9 HYCC2 DLEU1 ZNF527 MLANA ICE2 ZNF549 ZNF548 ZNF891 ZNF506 AP3B2 ZNF529 MDM4 ZNF780B ARL17B GABPB2 ZBTB25 ZNF440 MTPAP RALGAPA1
MAPKAPK5 CCDC66 ZNF782 ZNF543 ZNF776 LINS1 ZFP14 CTD-2026D20.3 TPRXL CATSPER2 RP11-454F8.2 AC000367.1 ZNF429 RP11-15J10.8 AGO3 TAF8 SNX29P2 PCDHGA8 ZNF774 FMO5 AKAP9 THAP6 CEP350 BRWD1 MBD5
VPS13C LNPEP RPS6KA5 ZNF557 INO80D HYKK TCP11L2 LRCH3 RP11-386I23.1 USP15 RICTOR MTO1 UBN2 C2orf92 CASP10 VPS13A RP11-111M22.2 ZBTB20 FBXL20 MPV17L ZNF595 CENPC MYO9A ACOT11 TYW5
NOL9 MCPH1 HOOK3 AC024560.3 ZNF441 ZNF568 PKD2L2 CARF RP11-124L9.1 RP11-568K15.1 ZNF431 ZNF17 SCAI ZNF483 ZNF605 ZNF875 NHLRC2 TCEANC BMS1P1 DMD SUGT1 LCOR ZNF347 ZNF407 ATAD2B
GPR155 GTF2IP7 ASH1L PLEKHM3 INPP5B RP11-484L7.2 SGK3 HERC2P9 TCF23 ZNF552 GPLD1 DGKG RP11-453N18.1 ZNF790 SNX13 GPALPP1 LONP2 GAPVD1 TOGARAM1 P2RX5-TAX1BP3 PHC3 ZNF141 CFLAR KIN ZNF225
ZNF234 CDKAL1 MACROD2 XPNPEP3 ZNF493 ZNF233 ARIH1 RP11-58E21.1 ZNF100 ANKRD36 IHO1 ZRANB3 PUS10 SMAD2 BCAS3 ZNF91 TMEM116 ICA1L ANKRD12 ADAM20 AL354822.1 VPS13D ZNF780A BIRC6 PTPRQ
RP11-252A24.2 KIAA0825 RP11-124L9.2 CFAP70 ZC3H12D ZNF564 ZNF426 TTC34 SANBR AFG2A ZNF445 SPPL2A SLC52A1 KIF27 RP11-226E21.4 SMG1P5 THADA TIGD1 HINFP MGA HERC1 ELF2 NRDE2 CROCCP3 ZNF594
VTI1A ZNF570 CARINH RP11-551L14.4 BRD10 KLHL24 ANKLE1 ZNF540 USP37 ZNF680 INSL6 ABRAXAS1 TMEM236 ARSG MED13 AC004076.7 TMC2 CCDC144BP ZNF430 TUNAR AKR1B15 ERVW-1 FRG1HP TET2 VPS13B
PCDHGA6 ZNF793 ZNF169 RP1-76C18.1 NAA25 SLC35E3 ZNF585A DDX50P1 RP11-176H8.1 MIGA1 TSEN2 HELZ SMIM8 SSTR2 SPIB TAS2R30 ZNF562 YIPF4 SSBP2 TNRC6B ZNF721 KMT2C RIF1 PXMP4 CTD-2554C21.2
GTPBP10 LRRC57 SPG11 C6orf163 POLR1HASP GIGYF2 ANGEL2 VPS8 CIITA ZNF70 GANC NAIP ZNF713 C5AR2 BX004987.1 FGGY CEP85L RP11-507M3.1 TRIM13 MRPL42 ZNF717 BLTP1 PDE6A CMSS1 CPLANE1
RBM28 ZNF382 ZNF736 USF3 PEX1 TTBK2 FERRY3 UBR2 TRDMT1 TOR1AIP2 CSPG4P12 GRM6 SYNE1 MCF2L2 TUT4 METTL25 ZNF19 PCM1 ZNF268 ZNF7 CCDC171 SCAF8 PKD1L2 PEX26 GOLGA8R
